melanoma cell
Homo sapiens, Harmonizome dataset TISSUES Curated Tissue Protein Expression Evidence Scores

A cell of a form of skin cancer that arises in melanocytes, the cells that produce pigment. Melanoma usually begins in a mole. (BRENDA Tissue and Enzyme Source Ontology, BTO_0000848)

Set type: tissue
Association: protein-tissue associations by integrating evidence from manual literature curation
Measurement: association by literature curation

Genes (343):
WDR48, COA4, STK40, EPS15, ARHGAP18, FHOD3, LRIF1, SCAF4, GPNMB, RPN1, ZNF526, MPRIP, PDCD6IP, RAVER2, ZCCHC9, GDAP1, RAN, FOXJ2, BAGE2, SPG11, CENPM, PGS1, EZR, AHCY, SEC22B,
LONP2, SLC43A3, GAGE1, CCNL2, SYNGR1, EXOC4, SMARCAD1, MVP, RAB1B, YTHDF1, TACO1, LYSET, LRRC8E, HIF1AN, ZBTB2, MOCOS, MKRN2, USP48, SPIDR, CTSD, UAP1L1, HNRNPUL2, OR2C3, IL24, MRPL11,
AGPAT3, ATP6V1G2, TMED10, ATP1B3, SAMTOR, THAP4, PYROXD1, CLTC, BBS5, RIOX2, MMP2, RNF213, ZFYVE1, RGS5, SLC2A1, SUPT6H, GBA2, LRRC40, RAI1, RNF20, AGGF1, CIPC, SLC45A2, CTAG1B, PLEKHF2,
SPSB1, CSGALNACT1, ANXA5, TYR, MTMR14, RC3H2, PDIA4, PARP9, ATP1A1, LDB3, RBM15, SCIN, ZMYM6, ANXA6, PIP4P2, CRISPLD2, MRPL21, MMP14, GPR153, ANXA2, TFRC, C19orf12, RAB7A, FXYD3, PIGQ,
CWF19L1, RAC1, RAB5A, IL9R, DYM, ENPP2, CPEB1, ATRIP, SH3BP1, ABCF1, WWC2, YWHAE, ESCO1, DPP9, AMBRA1, PARP8, HSP90B1, MYH11, DHFR2, SLC1A4, HSP90AB1, SLC33A1, DHX33, ZNF689, GNB1,
MICALL1, FLOT1, NCOA4, GIT1, TPP1, TYRP1, RALGAPB, MRPS35, VKORC1L1, TSC22D3, FEM1A, CRLS1, PODXL2, RAB38, STOM, P4HB, UGCG, CORO1C, SPANXC, SLC16A1, ADAMTS1, HMCN1, LAMTOR5, PLAT, CTAG1A,
TNRC6C, NPLOC4, PRDX1, LRRFIP1, RFX7, ILF3, TMEM64, ASCC3, RAB2A, LARP6, DHTKD1, MUL1, ECH1, FTSJ3, USP10, PLA1A, COQ2, BATF, IFIH1, SENP3, A4GALT, VCPIP1, FBLN5, GGH, GNB2,
YWHAB, GNB4, ECHDC1, NAP1L1, ZNF598, SND1, HSPA8, VPS37A, HUWE1, PREX1, PPIB, GFOD2, SENP2, EIF2AK4, ST7, RPRD1B, FNDC3B, PNN, HSPA5, FASN, SPECC1L, METTL4, MRPL28, FAP, VPS18,
CBR4, CLPTM1, DCT, ARL4A, ITGB1, GNA13, TM9SF1, HHAT, HLA-C, PLEKHA4, SMYD3, SLTM, MKLN1, EHBP1L1, HAUS4, MLANA, ABHD10, SKIC3, FAM89B, CEP41, MED8, TMEM33, DCD, SLC24A5, PPP4R3A,
SINHCAF, MCAM, LGALS1, MTMR12, KANSL2, SDCBP, NFE2L2, KIF15, ZNF786, GPR143, GPR137C, PAPOLG, MAP3K3, ATP6V1G1, TRPV2, NOMO1, NUDT13, SERPINF1, PRELID2, RETREG1, RAB5B, TMED1, NAIF1, FAAP100, ITGA7,
ATP6V1B2, PDIA6, EPHA3, FASTKD2, MELTF, RAB27A, GPATCH1, CCT4, MAN2A2, CNP, UBE2Q2, AHNAK2, WASL, BSG, CTAG2, RPL23A, ZRANB1, CALU, CAPG, ATAD1, RBM12, BAZ2B, SLC1A5, ANKRD26, DNAJC5,
INF2, EFEMP2, SLC3A2, PDSS2, TRIM4, CDCA2, CDCA7L, JADE2, LNX2, PPP6R3, MGAT4B, UBE2O, CTBP2, GANAB, QSOX2, HJURP, ANXA11, YWHAZ, CIP2A, EXD2, RAMAC, ZNF280A, HSP90AA1, MUM1, USPL1,
ZFP90, RAB8B, BIRC7, STOX2, ABCB5, ATP6V1C1, B4GALT7, CANX, PDIA3, COG1, SYPL1, RAB5C, MAGEC2, RAB14, PMEL, PNPT1, ZNF48, CTSB, GNG12, ST8SIA1, GALR1, RCC2, RAB35, CSPG4, TNC,
HSPB8, DNAAF5, FADS1, ATP6V0A1, WDR81, ESYT2, TAPBP, MRTFA, WDR33, NRTN, CRISPLD1, SHPK, SNAPIN, NCSTN, FANCD2, ERP29, MCFD2, TMTC2
